Organism: Xenopus laevis
Source: Gene Ontology annotations
Aspect: biological process
Evidence codes: IEA electronic annotation

Genes annotated directly (2):
- tgs1.S (trimethylguanosine synthase 1 S homeolog): acts upstream of or within, IEA
- tgs1.L (trimethylguanosine synthase 1 L homeolog): acts upstream of or within, IEA

GO term: 7-methylguanosine cap hypermethylation
Hypermethylation of the 7-(mono)methylguanosine (m(7)G) cap structure at the 2' position of the guanosine residue to convert a mono-methylated cap to a 2,2,7-trimethylguanosine cap structure. This type of cap modification occurs on small nuclear RNAs (snRNAs) and small nucleolar RNAs (snoRNAs) and is dependent on prior guanine-N7 methylation.
Identifier: GO:0036261
Synonyms: 2,2,7-trimethylguanosine cap formation; conversion of m(7)G to m(3)G; m(7)G cap hypermethylation; TMG cap formation
Parent terms: is a RNA methylation; is a RNA capping
